# PD084147

Organism: Homo sapiens
Source: Probes & Drugs

Targets (12):
- HDAC1 (histone deacetylase 1): cellular pActivity 5.17
- HDAC10 (histone deacetylase 10): cellular pActivity 5.17
- HDAC11 (histone deacetylase 11): cellular pActivity 5.17
- HDAC2 (histone deacetylase 2): cellular pActivity 5.17
- HDAC3 (histone deacetylase 3): cellular pActivity 5.17
- HDAC4 (histone deacetylase 4): cellular pActivity 5.17
- HDAC5 (histone deacetylase 5): cellular pActivity 5.17
- HDAC6 (histone deacetylase 6): cellular pActivity 5.17
- HDAC7 (histone deacetylase 7): cellular pActivity 5.17
- HDAC8 (histone deacetylase 8): cellular pActivity 5.17
- HDAC9 (histone deacetylase 9): cellular pActivity 5.17
- RXRA (retinoid X receptor alpha): cellular pActivity 7.71
